# BIOCARTA_CACAM_PATHWAY

Organism: Mus musculus
Source: MSigDB 2026.2.Mm, BioCarta pathways

Ca++/ Calmodulin-dependent Protein Kinase Activation. The calcium/calmodulin-dependent kinases (CaMKs) are involved in a large number of cellular responses induced by hormones, neurotransmitters and other signalling. Elevation of calcium functions as a major second messenger, where the intracellular concentration of calcium can be maintained at extremely low levels and susequently increased following specific calcium-mobilizing stimuli. There are many buffers to the calcium fluxuations including membrane pumps and calcium-binding proteins that create discrete spatial control of its effectors and their targets. The current family of multifunctional calcium/calmodulin (CaM)-dependent protein kinases (CaMKs) consists of CaMKI, CaMKII and CaMKIV. These kinases translate and co-ordinate the calcium fluxuations into the appropriate cellular responses via phosphorylation. These kinases are partially regulated by the intracellular calcium receptor calmodulin (CaM), have common as well as unique features in their structure, regulation and activation. CaMKII, CaMKI and CaMKIV, have an autoregulatory domain that restricts or inhibits enzymic activity in the absence of calcium/CaM. Calcium/CaM binding alone produces maximal activity of CaMKII, whereas CaMKI and CaMKIV have an activation loop that requires phosphorylation of a threonine residue by CaMK kinase (CaMKK) for maximal activity. Two genes (alpha and beta) for CaMKK, which is also regulated by CaM, have been identified. The highest expression of these isoforms occurs in the brain but the activity of the CaMKs has been identified in most cell types. CaMKIV has a post-calmodulin autophosphorylation step that is not observed in CaMKI. The CaMKII multimer can autophosphorylate either the autoregulatory domain or the CaM-binding domain, producing diverse effects in its regulation and sensitivity to Calcium/CaM. Autophosphorylation of CaMKII can produce Calcium/CaM- independent activity (autonomous activity), without affecting its maximal Calcium/CaM-stimulated activity. The CaMKII autophosphorylation involves a kinase cascade of sorts, with each subunit of the multimeric enzyme acting as both kinase and kinase kinase. Autophosphorylation establishes a 1000-fold increase in the affinity for its activator Calcium/CaM (also known as CaM trapping); however, autophosphorylation within the CaM-binding domain following CaM dissociation of activated/autophosphorylated enzyme restricts or prevents CaM from rebinding (CaM capping). The mechanisms and consequences of autophosphorylation are central to the CaMKII enzyme's complex regulatory behavior enabling it to become differentially activated at different frequencies and levels of calcium spikes. The target proteins for the CaMKs are very similar. An example target of the CaMKs is the transcriptional activating protein CREB. The phosphorylation states of CREB after CaMK phosphorlyation differ by the additional phosphorylation of CREB at serine 142 that functions as an additional inhibitory site. This difference appears to be the result of adjacent amino acids.

Members (6):
Camk4, Calm3, Camkk1, Creb1, Camk2a, Calm1
